Organism: Dictyostelium discoideum
Source: Gene Ontology annotations
Aspect: molecular function
Evidence codes: IBA biological aspect of ancestor; IEA electronic annotation; ISS sequence or structural similarity

Genes annotated directly (1):
- dgtA (dolichyl phosphate glucosyltransferase): enables, IEA; ISS; IBA

GO term: dolichyl-phosphate beta-glucosyltransferase activity
Catalysis of the reaction: UDP-glucose + dolichyl phosphate = UDP + dolichyl beta-D-glucosyl phosphate.
Identifier: GO:0004581
Parent terms: is a UDP-glucosyltransferase activity
